RPL13AP17 (Homo sapiens): relations recorded in curated interaction databases

RPL13AP17 interacts with GOPC (BioGRID) [PMID 25416956].